phosphatidylinositol 3-kinase regulator activity
Danio rerio, Gene Ontology annotations

Modulates the activity of a phosphatidylinositol 3-kinase (PI3K). Regulatory subunits can link a PI3K catalytic subunit to upstream signaling events and help position the catalytic subunits close to their lipid substrates.

Identifier: GO:0035014
Synonyms: phosphoinositide 3-kinase regulator activity; PI3K regulator activity
Parent terms: is a kinase regulator activity
Child terms with annotated genes: phosphatidylinositol 3-kinase inhibitor activity (2)
Aspect: molecular function
Evidence codes: IBA biological aspect of ancestor

Genes annotated directly (3):
- atg14 (autophagy related 14): enables, IBA
- wdr81 (WD repeat domain 81): enables, IBA
- wdr91 (WD repeat domain 91): enables, IBA
